RPS6KB2 human kinase ARCHS4 coexpression
Homo sapiens, Enrichr library ARCHS4 Kinases Coexp

Set type: genes whose expression correlates most with the named gene across public RNA-seq samples
Resource: http://amp.pharm.mssm.edu/archs4

Genes (299):
AACS ADAM15 ADISSP ADRM1 AKT1 AKT1S1 ALYREF AMDHD2 ANAPC2 ANKRD13D AP1B1 AP5Z1 APH1A APRT ARF5 ARFGAP1 ARFRP1 ARHGDIA ARL6IP4 ARRDC1 ATAD3A ATAD3B ATG2A ATP13A1 AURKAIP1
AXIN1 B3GAT3 BAK1 BAX BOP1 BRAT1 BRMS1 C6orf47 CAPN1 CAPN15 CCDC85B CDC34 CDC37 CFL1 CHLSN CLASRP CLPP CLUH COMTD1 COPE CORO1B CPTP CSK CSNK1G2 CTDSP1
CYBA CYBC1 CYC1 DAPK3 DBNL DCAF15 DDX49 DDX54 DNM2 DPP3 DPP7 DPP9 DRAP1 DUS1L DUS3L DYNC2I2 E2F4 E4F1 EDC4 EEF1D EGLN2 EIF3G EMD EML3 EPN1
ESRRA FAAP100 FADD FAM174C FASTK FBRS GADD45GIP1 GAK GALK1 GFER GFUS GGA1 GMPPB GNB2 GPAA1 GPX4 GRK2 GRK6 GSDMD GTPBP6 GUK1 HAGHL HDAC10 HGH1 HGS
HMG20B HSF1 IFRD2 IMP3 IMPDH1 INO80B-WBP1 INO80E INTS1 INTS11 IRAK1 IRF2BP1 IRF3 ISOC2 JTB KLF16 LRCH4 LRRC45 MAF1 MAP2K2 MAP3K11 MARK2 MAZ MBD3 MCRIP2 MEN1
MEPCE METTL26 MLST8 MRPL12 MRPL23 MRPL28 MRPL38 MRPL4 MRPL41 MRPS12 MRPS34 MTA2 MZT2B NAPRT NCAPH2 NCLN NDOR1 NDUFS7 NDUFV1 NELFB NEURL4 NHERF1 NME2 NOC2L NOP53
NUBP2 NUDT22 OAZ1 OGFOD2 OGFR P2RY8 PACS1 PAXX PCNX3 PCYT2 PES1 PFKL PFN1 PHRF1 PIN1 PKN1 POLD1 POLD4 POLDIP2 POLR2E POLRMT PPAN PPDPF PPP1CA PPP1R14B
PPP1R35 PPP4C PPP6R1 PPP6R2 PRELID1 PRPF19 PRR14 PRR7 PSMD3 PTBP1 PTGES2 RAB1B RAB5C RABEP2 RABL6 RALY RARA RASSF7 RBM14 RBM42 RCE1 RECQL4 REEP4 REXO1 RGS14
RHOD RHOF RHOT2 RIC8A RNF126 RNF167 RNH1 RNPEPL1 RPL18 RPL8 RPS19BP1 RPS2 RPS6KA4 RPS9 RPUSD1 RRP7A SART1 SCAND1 SCYL1 SDF4 SF3A2 SF3B4 SH3BP1 SHARPIN SHISA5
SHKBP1 SIRT7 SIVA1 SLC25A1 SLC25A10 SLC2A4RG SLC4A2 SLC52A2 SLC75A1 SMARCD2 SMG5 SNAPC4 SNRPB SPNS1 SPSB2 SRM SSH3 SSNA1 ST3GAL2 STARD10 STK11 STRN4 STUB1 STX10 STXBP2
SYNGR2 SYVN1 SZRD1 TADA3 TAF10 TAF6L TAGLN2 TBL3 TEDC1 TELO2 THAP7 THEM6 THOP1 TMC6 TMEM102 TMEM134 TMEM250 TMEM259 TMUB1 TOMM40 TONSL TP53I13 TRABD TRADD TRAF7
TRMT2A TRMT61A TSPAN17 TUFM TWF2 TYK2 U2AF2 UBALD1 UBE2M UBE2S USF2 VPS51 WASH6P WDR18 XAB2 XRCC3 YDJC ZBTB7B ZC3H18 ZFTRAF1 ZNF444 ZNF598 ZNF768 ZNF787
